# ELK3 (ETS transcription factor ELK3)

Organism: Homo sapiens
Source: ChEA3 tissue library, hematopoietic
Content: genes co-expressed with the factor in samples of this tissue

Co-expressed genes (300):
MME, SEMA6C, BLACE, RP11-44N12.4, ELFN2, NLRC5, RP11-599B13.8, PHB1P4, DPY19L4, RP13-488H8.1, UBTFL7, GPAA1P1, CHST15, RPL7AP56, RP11-25J3.2, NRIP1, ATP6V1G2, OPALIN, RP11-1396O13.1, DIPK1C, ARHGEF7, GPAA1P2, RPS4XP16, RP4-620F22.3, EPHA7,
ZNF423, AF131216.1, ERICH6, DRGX, TAS2R42, RPL10P14, SOS1, CUBNP3, AC002985.3, SPTBN1, RPS20P31, CAPN14, FAM184A, ATF7, CHD8, CUBN, SNX31, NPR1, SORBS3, TFAP2E, RAG1, CFAP276, IGHVII-78-1, RCAN1, ZMIZ1,
AKT3, CMTM8, ZC3H6, ZHX2, UBASH3B, CD34, DDR1, ARL5B, ATPSCKMT, IGHVII-65-1, EMP1, MFSD8, DNTT, GAB1, DUSP5P2, USP41P, MTMR7, RBM24, ANKRD10, RAPGEF3, FXYD2, NAV1, TRANK1, CYGB, SLC38A4,
TEK, CYREN, CCDC66, SEZ6L2, SCN4A, SKIL, MYO18B, OGFOD1P1, KPNA6, S100A16, LRRC14B, TOMM70, SH3BP4, PXDN, RP11-252O18.3, RP11-403N16.5, LRIG1, COX8C, ZNF135, VKORC1L1, MAML3, KRTAP5-8, AMOT, NXF5, ZNF354C,
ZNF608, AHDC1, THA1P, TECTA, C1QTNF8, CLUHP1, RCC2P5, ZSCAN1, ADD3, RP11-58H15.3, KRT8P48, GTF2IP6, UBE2Q2P8, IGKV2D-14, ITGA6, HNRNPH3P1, HMGA2, CTB-70D19.1, VN1R93P, HRK, KRTAP4-6, DMBT1, TP53INP1, SEPTIN11, TPM3P1,
RP5-1061H20.3, ZNF736P10Y, TXNL1P1, KDR, SETP21, ATP8B2, ERICH4, SMIM10L2B, FAM30B, CTC-493P15.2, EFNB1, AC110620.1, MAPDA, TRAV27, BEND4, SPRED2, RP5-996D20.3, CASP7, FBXL7, AC021876.4, SUGT1P2, KIAA1549L, FPGT-TNNI3K, RP11-757O6.6, KNOP1P3,
CLEC4M, DKKL1P1, NEURL1B, GLI3, AC072052.7, ADRA2A, RASD1, ZNF547, RP11-263K4.1, GPRC5A, RP3-339A18.3, RP11-589C21.1, GSTA10P, IP6K1, RPS29P28, DUX4L29, C3orf62, NBL1, AC006160.8, KRT18P24, AF238380.8, OTP, COMMD2, CLDN17, C6orf15,
CLUHP2, FNBP1, EDDM3DP, RP11-754I20.1, CCDC166, MEIS3P2, MSGN1, FRG2EP, GYG2, MSI2, UTRN, POLR3KP2, BX072566.1, RP11-380I10.3, CYP2A7P1, HIPK2, ARF4P1, HOXB6, ESR1, RAMP2, PDCD5P1, RP11-78F17.3, DOCK1, TCL1B, GH1,
RP11-592P9.3, SPSB1, SUCLA2P2, TNS2, ECM1, KRT19P4, FHIT, GJE1, PROX1, P3H3, TCIM, WWTR1, SNX18P23, PTK2, RP11-401E5.2, FRG2KP, GTF2IP22, GTF2IP2, MAP4K2, ERGIC1, SLC38A2, PRAMEF6, DUX4L33, RP11-746P2.5, GATA4,
COL5A1, POTED, CTD-2339M3.1, RPL23AP61, REXO1L3P, RP11-326E7.1, WFS1, IFI16, ABLIM1, OR11H2, OSMR, SCHIP1, RP5-1049G16.4, CHRDL1, RP4-777G9.1, CACNG5, CSRP2, EIF4EBP2P1, RP11-3K24.2, NXPH2, TRPC1, SMAD1, CDRT15, LAMA1, GEMIN8P3,
LMO7, DPEP1, POGZ, HMGCS1, KBTBD13, GPR156, SACK1C, BCL9L, CDH5, OIT3, SH3BGRL3, PPP1R18, KRT8P21, RPL7P5, GDI2P2, CD9, AOX2P, MTND5P40, PRR13P7, OR1N1, KRT8P36, NDUFB10P1, GLIS1, SCN1B, RP11-9E13.4,
SCARF1, CTD-2200P10.1, EIF2S2P5, TSPAN33, IGHV8-51-1, FOXG1, RP11-281O15.7, HMHB1, AC109815.2, CTC-550M4.1, RBPMS, VPREB3, RP11-822E23.3, SLC35D1, AC125634.1, RP11-216L13.16, SOX18, VPS16, LPIN1, ZXDA, BTBD3, KRT83, LIX1L, DSC2, ZBED3
